Organism: Homo sapiens
Source: Harmonizome dataset Pathway Commons Protein-Protein Interactions
Set type: interacting protein
Association: protein-protein associations from low-throughput or high-throughput protein-protein interaction data
Measurement: association by data aggregation

Genes (311):
ABCA1, ABCA9, ABCB1, ABRA, ACACA, ACACB, ACTC1, ADAMTS20, ADNP, AGK, AGPAT1, AHNAK, AHNAK2, AIFM2, AJAP1, ALPK3, ANLN, AP4B1, ARFGAP1, ARG1, ARID4B, ARID5B, ATM, ATP5F1C, ATP5PO,
ATP6V1D, BAHCC1, BICRA, BPTF, BRD10, BRWD1, BUB1, C4A, CACNA1G, CALCOCO2, CALD1, CAVIN3, CBFB, CCM2L, CDC26, CDC42EP1, CDK5RAP2, CDV3, CENPV, CEP170, CEP55, CFAP91, CFL1, CHAF1B, CKAP4,
CLEC11A, CLSTN1, CNOT11, CNOT4, CNTN5, CPSF2, CROCC, CSF1, CSMD2, CTBP1, CTR9, CYBA, CYP2U1, DACT1, DDX24, DDX47, DDX51, DENND3, DENND6B, DHX58, DIP2B, DIRAS2, DNAH8, DNAJB12, DPM1,
DUSP15, DYNC1LI1, DYNLRB1, EHHADH, ELFN1, EP400, EPC1, ERBIN, ERP44, ETV3, ETV6, EXOSC1, FAF2, FAM117B, FANCM, FASTKD1, FERMT3, FLNA, FN1, FOSL2, FOXC2, FRMD6, FRMPD4, FZD10, FZR1,
GABRR1, GEMIN5, GFPT1, GPR158, GSK3B, GTF3C4, H1-1, H2AC4, H2AZ1, H2BC14, H3-3A, HADHB, HCFC2, HIRA, HK1, HNRNPC, HOXA10, HSD17B4, HSPB1, IGF2BP2, IL16, IL1B, IMMT, INSM1, ITGAL,
JUN, KALRN, KANK2, KARS1, KCNG3, KIAA0319, KIF12, KIF20B, KLF10, KMT2A, LBX2, LCN12, LGALS1, LGALS7B, LIMS1, LOX, LRP1B, LUZP1, MAGEB10, MAGI1, MAP1A, MAP3K1, MAP3K5, MAP3K7, MAP7D1,
MAST4, MATN4, MAX, MCF2L2, MCM4, MCTP2, MED12L, MFHAS1, MIB1, MIDEAS, MRGBP, MRPL14, MRTFA, MTRF1, MUC3A, MUC5AC, MYC, MYO18A, MYO1D, NAIP, NAV3, NCOR1, NCOR2, NFIL3, NOMO2,
NPC1L1, NPR1, NPTX2, NRDC, NUP98, OBSCN, OPHN1, OTUD4, PADI2, PALD1, PCBP2, PDHA2, PDLIM4, PDS5B, PFDN2, PGD, PHF20, PHF6, PITX2, PKM, PLA2G4A, PLEKHH1, PLOD2, PML, POLG,
POLR3A, POP4, PPA2, PPIP5K2, PPP2R3B, PREX2, PRG4, PRKAR1B, PRR11, PRRC2A, PSMA3, PSMC1, PSMD2, PTBP1, QPCTL, RAB11FIP5, RAD50, RAG1, RALGAPA1, RBFA, RBFOX2, RBM10, RBM39, RFX7, RIMS2,
RPL26L1, RPP30, RPRD2, RPS16, RPS2, RPS21, RPS27L, RRM1, RRP1B, RUNX1, RUNX2, SACS, SAMD9L, SBNO2, SDF4, SDHA, SEC11C, SERPINH1, SETX, SGO2, SH3RF1, SHANK2, SHE, SIPA1L3, SLC25A10,
SMARCA5, SMC6, SMTN, SMYD4, SNRPD2, SNRPF, SNX19, SPATA31H1, SQOR, ST6GALNAC6, SUCLG1, SUCLG2, SYNE1, TAF2, TBL2, TDG, TENM2, TEX2, TMEM131L, TMPRSS11A, TNFRSF18, TNPO1, TNR, TNS2, TPH1,
TPP1, TRABD2A, TRAK1, TRAP1, TRPM1, TRRAP, TUBA4A, TUBB3, TUBB6, TUFM, TXN, UBA1, UBA52, UBC, UBTF, UQCRFS1, USP10, USP36, USP48, WDFY3, WIPF1, XKRX, XYLT1, YAF2, ZBTB18,
ZBTB40, ZC3H18, ZC3H7B, ZFHX3, ZNF106, ZNF354B, ZNF541, ZNF586, ZNF703, ZNF740, ZZEF1

Gene list: HOXB5
homeobox B5. This gene is a member of the Antp homeobox family and encodes a nuclear protein with a homeobox DNA-binding domain. It is included in a cluster of homeobox B genes located on chromosome 17. The encoded protein functions as a sequence-specific transcription factor that is involved in lung and gut development. Increased expression of this gene is associated with a distinct biologic subset of acute myeloid leukemia (AML) and the occurrence of bronchopulmonary sequestration (BPS) and congenital cystic adenomatoid malformation (CCAM) tissue. [provided by RefSeq, Jul 2008] (NCBI Entrez Gene Database, 3215)
Link: http://www.ncbi.nlm.nih.gov/gene/3215
